Gene list: NUGC4 STOMACH
Species: Homo sapiens
Database: Enrichr library Cancer Cell Line Encyclopedia
Set type: genes highly expressed in a cancer cell line relative to other lines
Resource: https://portals.broadinstitute.org/ccle/home

Genes (239):
A2ML1 A4GNT ABCA6 ABCA9 ACMSD ACSM3 ADAP1 ADRA2A AHCYL2 AIF1L AKR1C4 AKR7A3 ALDOB AMELY AMN ANKRD40CL APOC3 APOM AQP11 AQP5 ARHGEF16 ARHGEF38 BAAT BKGD BTNL8
C11orf86 C3P1 C9orf85 CAPN12 CAPN5 CARNS1 CATSPERB CCDC198 CDHR5 CES2 CFAP221 CFTR CKMT2 CLCN2 CLDN15 CLDN18 CLDN2 CLRN3 COL27A1 COLGALT2 COX19 CSRNP1 CTSE CTTNBP2 CXXC1P1
CYP2B7P CYP2C18 CYP2C19 CYP2C9 CYP3A5 CYP4F2 DHX40 DIP2C-AS1 DIRC1 DNAJC9-AS1 DQX1 DSEL DUSP18 DUSP21 ENTREP1 EPHX3 ERLN ERN2 ETNPPL FAM3D FGL1 FMO5 FN3K FUT3 FUT6
FUT9 GARIN3 GC GCKR GJB1 GMNC GPD1 GPR35 GSTA1 HAPLN4 HGD HNF1B HNMT HSD17B2 HYAL1 IFT172 IGBP1 IGFBP1 IL1RN IL22RA1 ILDR1 IQUB IRS4 KANSL1L KCNE3
KCNJ13 KCNJ2 KCNK5 KCNQ1 KLF3-AS1 KLK11 KLK7 KRABD1-AS1 KRTAP19-3 KRTAP4-6 KRTAP5-9 LGALS4 LGR4 LHX1 LIME1 LMF1 LMTK1 LOC100272228 LOC100287896 LOC100289019 LOC100422737 LOC100505649 LOC100505963 LOC100505989 LOC100506075
LOC100506080 LOC100506165 LOC100506190 LOC100506860 LOC100507173 LOC100652740 LOC100652980 LOC146336 LOC148696 LOC286467 LOC641364 LOC643085 LOC730102 LOC730441 LRRC19 LYZ MAP3K20-AS1 MIR3936HG MOGAT1 MOGAT3 MS4A8 MTNR1B MUC17 MUC3A MUC5B
MUCL3 MYBPC1 MYO15B MYO1A MYOM1 NAALADL2 NEB NHEJ1 NHERF4 NKAIN3 NOSTRIN NOXO1 NPC1L1 NR0B2 NR1H3 NR5A2 NT5C3A NUDT4 OR51B2 OR51B4 OR51B5 OR7C2 ORC4 PBOV1 PDE4C
PER3P1 PIK3C2G PLA2G10 PMPCA PRAP1 PTPRH RBBP8NL RDH12 RIPPLY1 RNF103 RNF43 SCAP SEC16B SEMA4G SERPINA4 SGPP2 SLC13A2 SLC15A1 SLC1A1 SLC22A24 SLC23A3 SLC26A9 SLC2A2 SLC35A1 SLC3A1
SLC44A4 SLC5A1 SLC5A11 SLC60A1 SLC6A14 SLC6A20 SLCO1B1 SMIM24 SMIM5 SOX8 SPATA6L SRGAP3-AS2 SSTR4 SYNE2 SYT13 TAS2R16 TBXAS1 TECTB TINAG TM4SF4 TM4SF5 TM6SF2 TMEM105 TMEM37 TMEM92
TPPP TPRXL TRAK1 TRIM54 TRPV4 TTYH1 UGT1A6 USH1C VIL1 VSIG2 ZBTB7C ZFP57 ZNF117 ZNF385C
